Therapeutic Target Database, successful target

Drugs by highest clinical status
Approved: Dantrolene (modulator)
Phase 1: ARM210 (modulator)


Target: Ryanodine receptor (RYR)
